microRNA set: CSTF1
Species: Homo sapiens
Database: miEAA, NPInter mature

microRNAs (17):
- hsa-miR-141-3p
- hsa-miR-300
- hsa-miR-200a-3p
- hsa-miR-888-3p
- hsa-miR-376a-5p
- hsa-miR-4320
- hsa-miR-26a-2-3p
- hsa-miR-1283
- hsa-miR-1284
- hsa-miR-381-3p
- hsa-miR-4276
- hsa-miR-10b-3p
- hsa-miR-605-5p
- hsa-miR-2054
- hsa-miR-1257
- hsa-miR-26b-3p
- hsa-miR-548m
